Organism: Homo sapiens
Source: miEAA, NPInter mature

microRNAs (103):
- hsa-miR-4272
- hsa-miR-505-3p
- hsa-miR-1202
- hsa-miR-519a-3p
- hsa-miR-625-3p
- hsa-miR-7-2-3p
- hsa-miR-133b
- hsa-miR-548d-3p
- hsa-miR-519b-3p
- hsa-miR-3065-3p
- hsa-miR-375-3p
- hsa-miR-885-3p
- hsa-miR-4299
- hsa-miR-4314
- hsa-miR-4297
- hsa-miR-454-3p
- hsa-miR-504-5p
- hsa-miR-152-3p
- hsa-miR-4267
- hsa-miR-135a-3p
- hsa-miR-491-3p
- hsa-miR-607
- hsa-miR-148a-3p
- hsa-miR-1179
- hsa-miR-496
- hsa-miR-641
- hsa-miR-1825
- hsa-miR-524-3p
- hsa-miR-376a-3p
- hsa-miR-597-5p
- hsa-miR-668-3p
- hsa-miR-130b-3p
- hsa-miR-548i
- hsa-miR-1298-5p
- hsa-miR-376b-3p
- hsa-miR-576-3p
- hsa-miR-582-3p
- hsa-miR-124-3p
- hsa-miR-548k
- hsa-miR-520d-3p
- hsa-miR-519c-3p
- hsa-miR-219a-2-3p
- hsa-miR-15b-3p
- hsa-miR-4295
- hsa-miR-373-3p
- hsa-miR-616-3p
- hsa-miR-382-3p
- hsa-miR-4325
- hsa-miR-548x-3p
- hsa-miR-1283
- hsa-miR-155-3p
- hsa-miR-653-5p
- hsa-miR-500b-5p
- hsa-miR-3136-5p
- hsa-miR-7-1-3p
- hsa-miR-578
- hsa-miR-374a-3p
- hsa-miR-148b-3p
- hsa-miR-365a-3p
- hsa-miR-612
- hsa-miR-154-3p
- hsa-miR-570-3p
- hsa-miR-1301-3p
- hsa-miR-141-3p
- hsa-miR-488-3p
- hsa-miR-4330
- hsa-miR-572
- hsa-miR-3118
- hsa-miR-2276-3p
- hsa-miR-497-3p
- hsa-miR-133a-3p
- hsa-miR-559
- hsa-miR-548o-3p
- hsa-miR-1226-3p
- hsa-miR-495-3p
- hsa-miR-1323
- hsa-miR-208b-3p
- hsa-miR-134-5p
- hsa-miR-191-3p
- hsa-miR-587
- hsa-miR-548j-5p
- hsa-miR-16-1-3p
- hsa-miR-208a-3p
- hsa-miR-624-3p
- hsa-miR-200a-3p
- hsa-miR-298
- hsa-miR-301b-3p
- hsa-miR-3163
- hsa-miR-4282
- hsa-miR-499a-3p
- hsa-miR-362-3p
- hsa-miR-759
- hsa-miR-924
- hsa-miR-130a-3p
- hsa-miR-1206
- hsa-miR-489-3p
- hsa-miR-548n
- hsa-miR-3189-3p
- hsa-miR-186-3p
- hsa-miR-455-3p
- hsa-miR-301a-3p
- hsa-miR-4276
- hsa-miR-515-3p

microRNA set: ATP6AP2
